GO term: chromatoid body
Species: Homo sapiens
Database: Gene Ontology annotations
Description: A ribonucleoprotein complex found in the cytoplasm of male germ cells, composed of exceedingly thin filaments that are consolidated into a compact mass or into dense strands of varying thickness that branch to form an irregular network. Contains mRNAs, miRNAs, and protein components involved in miRNA processing (such as Argonaute proteins and the endonuclease Dicer) and in RNA decay (such as the decapping enzyme DCP1a and GW182).
Identifier: GO:0033391
Parent terms: is a cytoplasmic ribonucleoprotein granule
Aspect: cellular component
Evidence codes: IEA electronic annotation; ISS sequence or structural similarity

Genes annotated directly (2):
- TDRD6 (tudor domain containing 6): located in, ISS
- BMAL1 (basic helix-loop-helix ARNT like 1): located in, ISS

Genes annotated directly: located in, ISS; IEA (8):
CLOCK, DDX25, PIWIL1, PIWIL2, PRRC2A, SMG1, TDRD5, TDRD7

Genes annotated directly: located in, IEA (4):
EIF4E MAEL TDRD1 DDX6
